# Homologous Recombination (GO:0035825)

Organism: Homo sapiens
Source: Enrichr library GO Biological Process 2026
Set type: genes annotated to a Gene Ontology biological process
Resource: http://www.geneontology.org/

Genes (21):
RAD50, SYCP2, HDAC10, TOPBP1, BRCA1, BARD1, SYCE2, FIGNL1, MRE11, BRIP1, SYCE3, RBBP8, SYCP1, RAD54B, SYCE1, TEX12, FIRRM, SYCP3, NBN, NUCKS1, UHRF1
